Organism: Mus musculus
Source: Mouse Genome Informatics, Mammalian Phenotype annotations of single-gene genotypes

Genes whose perturbation gives this phenotype (1):
- Prdm11 (PR domain containing 11): Prdm11<tm1.1Ahl>/Prdm11<tm1.1Ahl> PMID:23978475

Phenotype: increased megakaryocyte progenitor cell proliferation
anomaly in the ability of the progenitor cells of the thrombocytic (platelet) line of cells to undergo expansion by cell division
Identifier: MP:0020466
Synonyms: increased CFU-Mk proliferation; increased colony forming unit megakaryocyte proliferation; increased megacaryoblast proliferation; increased megacaryocyte progenitor cell proliferation; increased megakaryoblast proliferation; increased promegacaryocyte proliferation
Parent terms: is a increased cell proliferation; is a abnormal megakaryocyte progenitor cell physiology
